# THRB (thyroid hormone receptor beta)

Organism: Homo sapiens
Source: ChEA3 tissue library, heart
Content: genes co-expressed with the factor in samples of this tissue

Co-expressed genes (300):
LONRF2, DGKG, AR, SGCD, WWP1, USP13, PCBD2, CLCN4, OSBPL1A, SORBS1, RCAN2, KAT2B, PRKN, PPFIBP1, KCND3, TRAK2, CALCOCO2, CLIC5, LRRC2, PLCL1, RNF115, ZNF106, ATP1A2, PDE1C, MYOM2,
CSGALNACT1, KBTBD12, TMEM38B, PATJ, KIAA0232, EIF4E3, NDUFS1, PKIA, MYPN, ENPP4, LIMCH1, DOCK3, YAF2, NPY6RP, PDE3A, PDP1, NR3C2, INSR, KLHL31, NIBAN1, KIF1C, LYRM7, PDZD2, B3GALT2, FITM2,
SYNPO2, GPD1L, GLDN, KPNA4, MPP7, ASB11, HSDL2, FBXO40, TNS1, TARS3, CCSER2, PCYT1A, PGR, PXDNL, SLC41A1, PTPN3, CFAP61, ART3, TENM2, MFN2, PPM1K, RGS6, PPP1R1C, B3GLCT, APOOL,
SAMD4A, CYP4V2, MTUS1, CMYA5, PSME4, AK3, PRKAA2, PPARA, NXPE3, MLIP, PTPRM, KALRN, DUSP3, LPL, ABLIM1, CIPC, C1orf21, GPR155, ACADSB, DPP8, AC013461.1, COBL, RETREG1, TMX4, ACSS3,
ASAH1, SMARCA2, SLAIN2, TRDN, OGDH, RBFOX1, ST3GAL1, PPP3CB, MAOB, ZNF25, TACC2, ABCD2, MCCC2, VWA8, SOS2, CD36, PTGR2, WDR31, TMEM67, SLC16A7, NDRG4, AKAP19, FEM1C, ACACB, PPARGC1B,
PPTC7, ASB8, NHLRC2, THSD4, CAVIN4, PALMD, CFL2, VPS13D, GPR157, IGIP, SLC2A12, BCO2, PDE7A, SVIL, FRY, SCN5A, LMOD3, FBXL17, KANK1, PFKM, VLDLR, ACADM, SLC22A5, HADHA, UBE2D4,
PDE4DIP, IDH3A, ABCA5, MFSD6, SETD3, CUL4A, GAS7, PARVB, SH3D19, IP6K3, PTPRE, SATB1, PTGR3, KLHL7, MAP4, ITIH5, MYOZ2, GOLGA4, CDIN1, ARHGEF37, USP46, PCGF5, ZNF41, NNT, MRPS10,
ENAM, EPM2A, ATG14, SLC25A30, TATDN2P3, SESN1, PLA2G4C, PARP9, RPL3L, AKAP1, ADPRHL1, SLC1A3, NEXN, SAR1B, MAPDA, RCOR3, VSTM4, UBR3, AQP7, ACSL1, UCHL5, KIF16B, NAPG, SLC25A12, TRMT1L,
AKAP6, GSAP, MTMR10, SUCLG2, HADHB, APPL1, C10orf71, FBXO3, DOP1B, HIPK2, GRM1, MINDY1, ECPAS, TBC1D4, SRL, TECRL, ASB18, FHL1, GALNT16, TMEM178B, ATPAF1, FAM120A, BCL2L13, TRAK1, NFIA,
NFIC, GFM1, COQ8A, KLHL36, ABCC9, TRIM69, FBXO32, CDH19, PLEKHA3, GOT2, PLPBP, ANXA11, PURA, CHPT1, ZYG11B, RDH13, SLC7A6, DLD, PDZRN3, SPARCL1, PFKFB2, MINDY2, MYOM3, FBXW7, RRAGD,
HOOK2, DLAT, OXCT1, XIRP2, LMBRD1, OPA1, HERC3, GID4, NIPSNAP2, TYRP1, KCTD9, ASB15, NFS1, XK, DGLUCY, YBX3, HERC6, EYA4, WNK1, CCDC186, PRXL2C, ALDH1L1, NCEH1, GABRE, AK3P3,
CH17-472G23.4, CEBPZOS, CAST, ZMYND11, MDFIC, SMYD2, ACO2, RAB6B, BAG2, ABLIM3, PPP2R3A, ISCA1, CPM, CASQ2, SLC30A9, REEP5, MYZAP, RMDN1, LDB3, AIG1, CKMT2, SLC2A4, MYH14, PTER, LMOD2
